Organism: Homo sapiens
Source: Harmonizome dataset HMDB Metabolites of Enzymes
Set type: metabolite
Association: protein-metabolite associations by manual literature curation
Measurement: association by literature curation

Genes (34):
MOGAT1 APOA1 CPT2 CPT1A MOGAT3 APOC3 DGAT2 APOE SLC27A1 APOA5 CEL APOB MTTP PNLIPRP2 CPT1B DGAT1 APOA4 LIPE CD36 PNPLA4 LIPG LIPA LPL LIPF CETP
PNLIP PLB1 PNLIPRP1 P4HB MOGAT2 CES1 MGLL PNPLA3 LIPC

Gene set: TG(20:1(11Z)/24:1(15Z)/20:4(5Z,8Z,11Z,14Z))
Link: http://www.hmdb.ca/metabolites/HMDB50574
